Organism: Mus musculus
Source: miEAA, miRBase Seed family mature

microRNAs (1):
- mmu-miR-873b

microRNA set: CAAGUUC
